Organism: Homo sapiens
Source: ChEA3 tissue library, other lower GI
Content: genes co-expressed with the factor in samples of this tissue

Co-expressed genes (300):
MPDZ, MEST, MYO1B, ZFHX4, ANKRD50, PBX3, PHLDB2, PDE1A, LRRN3, ZEB2, HMGA2, CDK14, PLXDC2, ROBO1, CNTN6, PCDH9, KCNT2, RP11-648L3.1, PCDH18, FSTL1, PRSS35, COLEC10, KLF12, PTPRD, CDON,
BNC1, PDE5A, GAB1, HNRNPA1P29, ZDBF2, ATRNL1, CEP170, IQCJ, KIDINS220, CCDC88A, PKIA, MEIS2, DRP2, CTD-2265D6.2, ST6GALNAC3, ZNF518B, FAT4, CDK6, GPC6, ADGRB3, APC, DLC1, RBMS3, SOX11, SEMA3D,
TET1, TP53BP2, NXPH2, ARID2, LAMA4, CAND1, TMOD2, BNC2, TSPYL5, ZIK1, MTRNR2L11, SEMA3A, AKAP12, FMNL3, TMEM131L, TENM4, SACS, PBX1, SORCS3, N4BP2, NRK, TUSC3, RNF169, DOCK1, SNRPGP12,
COL5A2, RHOBTB1, ATF7IP, RTTN, KLHL4, DSE, ADGRL2, ROBO2, GPRASP2, RAPGEF2, CKAP5, SCAF8, NHSL2, KCNH7, LRP6, INPP5F, KDM5B, SGCD, ZZZ3, IPO5, FBN1, CLASP2, ZNF804A, EIF4B, ICE1,
FAT1, RP11-21G15.1, STAG1, PLAG1, PTGER3, RBM12, PIEZO2, ARHGAP28, RBFOX2, BMPR1A, FOXP2, AKT3, MBOAT2, HDAC1P1, ZNF697, PGAP1, LIFR, MAP2K4, PYGO1, FER, ANK2, NOTCH2, CBL, EXOC2, USP24,
MSH6, ZNF354B, KCTD20, BMPR2, BLTP1, AC013264.1, GNB4, DHX9, SCHIP1, DOCK4, PSG7, ATP7A, BICC1, JMJD1C, TRIO, LRRC8C, FIBIN, ANOS1, SPRED1, PANX1, ARHGAP31, TENM3, ADGRL3, KNTC1, ZBTB39,
ZNF644, RP11-381E24.4, DICER1, PPP1R3C, IL1RAPL1, DST, NUP205, RP11-713H12.2, CNTNAP2, PEG3, CLASP1, POGK, MEX3C, H2BC3, ZNF462, DIP2B, GIT2, NECTIN3, SLIT2, ZC3H11D, PHF3, DYRK1A, POU2F1, RYR2, TMEM225,
H2AC21, XRCC5, STOX2, YY1P1, TOPBP1, ZBED6, ARHGAP19, NR3C1, RYK, CDH11, MDFIC, CDC42BPA, CDK17, ASH1L, WDR74, ZFYVE9, EIF4G2, LRCH1, FAT3, SLC5A7, EML4, GSK3B, MCMBP, TEK, PHACTR2P1,
DGKI, TANC2, ASCL1, PDE3B, AMELX, RPL17P19, IARS1, ZNF229, SH3GL3, KITLG, ASAP2, HADHAP1, NUDT4, ANAPC1, RP11-536C10.3, FZD4, LRRC17, TMEM178B, RLIM, GUCY1A1, SETD2, NCAM2, NUP133, MYH10, DENND4C,
PSD3, ZNF45, CACHD1, CBX5, RP11-491H9.3, EPC2, RP11-486G15.1, CTNNB1, CDH19, EEIG2, ZFR, TRAPPC11, MEOX2, NRP2, ZNF106, TBC1D5, MIB1, HACD3, CNN3, DDI1, RIF1, SETX, CSDE1, BRD10, RP11-311B14.1,
B3GALT2, PHACTR2, MTND6P32, RARB, TMEFF2, LNPK, MAML2, SNX25, AC011155.1, CPED1, RLF, ATE1, DMXL2, MAPK1, ATG2B, MBD5, HS3ST5, PRKG1, AQR, ADD3, DOCK10, ZNF134, BMP2K, VEZF1, LRRC55,
MICOS10P4, CAMK4, POLA1, UBR1, SP1, SOS2, ZBTB37, CCND2, ZYG11B, KIF13A, RABEP1, DOCK7, OGN, ZNF286A, CHRM2, EML1, FLRT2, SULF1, SUSD1, H4C6, ZMYM4, PPP2R3A, NBAS, DPYSL2, ZNF594

Transcription factor: ZNF521 (zinc finger protein 521)
